MISOPROSTOL
Homo sapiens, Harmonizome dataset DGIdb Drug Targets 2026

A diastereoisomeric mixture composed of approximately equal amounts of a double racemate of four of the sixteen possible diastereoisomers of methyl (13E)-11,16-dihydroxy-16-methyl-9-oxoprost-13-en-1-oate that is racemic prostaglandin E1 which is lacking the hydroxy group at position 15, but which has an additional hydroxy group at position 16. It is a synthetic prostaglandin E1 analogue, used in the treatment of gastric and duodenal ulcers. A weak abortifacient, it is also used for cervical ripening prior to surgical termination of pregnancy. The (11R,16S)-diastereoisomer is the pharmacologically active form. (Chemical Entities of Biological Interest Ontology, CHEBI_63610)

Link: https://dgidb.org/results?searchType=drug&searchTerms=MISOPROSTOL
Set type: drug
Association: protein-drug associations by data aggregation and curation
Measurement: association by data aggregation

Genes (7):
- PTGER3 (prostaglandin E receptor 3)
- PTGIR (prostaglandin I2 receptor)
- ABCC4 (ATP binding cassette subfamily C member 4 (PEL blood group))
- SLCO1B1 (solute carrier organic anion transporter family member 1B1)
- PTGER4 (prostaglandin E receptor 4)
- PTGER2 (prostaglandin E receptor 2)
- NPSR1 (neuropeptide S receptor 1)
